Organism: Drosophila melanogaster
Source: Gene Ontology annotations
Aspect: biological process
Evidence codes: IMP mutant phenotype

Genes annotated directly (4):
- arm (armadillo): involved in, IMP PMID:11003842
- btl (breathless): involved in, IMP PMID:16760977
- N (Notch): involved in, IMP PMID:16760977
- wg (wingless): involved in, IMP PMID:11003842

Further genes annotated to more specific terms (5):
dpp, hh, pnt, pyd, seq

GO term: epithelial cell type specification, open tracheal system
Allocation of epithelial cells within each migrating branch in an open tracheal system to distinct tracheal cell fates. During the migration phase each branch forms a well-defined number of cell types (including fusion cells, terminal cells and branch cells) at precise positions.
Identifier: GO:0035153
Synonyms: tracheal epithelial cell type specification
Parent terms: is a cell fate specification; part of open tracheal system development
Child terms with annotated genes: terminal cell fate specification, open tracheal system (4); fusion cell fate specification (2)
